Curated Gene Ontology annotations of one organism
Evidence codes: IDA direct assay

shell calcification (biological process, GO:0031215)
- P86702 (Nautilin-63): involved in, IDA PMID:21585656

chitin binding (molecular function, GO:0008061)
- P86702: enables, IDA PMID:21585656

extracellular region (cellular component, GO:0005576)
- P86702: located in, IDA PMID:21585656

Organism: Nautilus macromphalus
